Organism: Mus musculus
Source: miEAA, miRTarBase mature

microRNAs (1):
mmu-miR-224-5p

microRNA set: Npas4
